GIT2 (Homo sapiens): relations recorded in curated interaction databases

GIT2 interacts with ACTG1 (BioGRID) [PMID 21988832]; ACTN1 (BioGRID) [PMID 21988832]; ARHGEF6 (IntAct/BioGRID) [PMID 28514442, 32203420, 32296183, 33961781]; ARHGEF7 (IntAct/BioGRID/HPRD) [PMID 10428811, 11157752, 12006652, 15212761, 16628223, 28514442 and 4 more]; ASS1 (BioGRID) [PMID 22939629]; ATF5 (BioGRID) [PMID 21988832]; ATG16L1 (BioGRID) [PMID 30196744]; BMAL1 (IntAct/BioGRID) [PMID 27173435]; C4BPA (BioGRID) [PMID 21988832]; CALCOCO2 (BioGRID) [PMID 21988832]; CAMK4 (IntAct/BioGRID) [PMID 28514442, 33961781]; CAVIN1 (IntAct/BioGRID) [PMID 27173435]; CCDC93 (IntAct/BioGRID) [PMID 27173435]; CCHCR1 (IntAct/BioGRID) [PMID 27173435]; CDC42 (BioGRID) [PMID 31478661, 31871319]; CDK5RAP2 (IntAct) [PMID 35709258]; CENPQ (BioGRID) [PMID 33961781]; CLOCK (IntAct/BioGRID) [PMID 27173435]; CORO1A (BioGRID) [PMID 21988832]; CSNK2A2 (BioGRID) [PMID 35271311]; DOCK5 (BioGRID) [PMID 27669437]; DZIP3 (IntAct/BioGRID) [PMID 27173435]; E2F2 (IntAct/BioGRID) [PMID 21988832]; EDC4 (BioGRID) [PMID 21988832]; EIPR1 (IntAct/BioGRID) [PMID 27173435].
GIT2 interacts with EXOC1 (IntAct/BioGRID) [PMID 28514442, 33961781]; FBXO28 (IntAct/BioGRID) [PMID 28514442, 33961781]; FBXW7 (BioGRID) [PMID 33658012]; FGFR1OP2 (BioGRID) [PMID 33961781]; GCH1 (IntAct/BioGRID) [PMID 21988832]; GET4 (IntAct/BioGRID) [PMID 32296183]; GIT1 (IntAct/BioGRID/HPRD) [PMID 12473661, 16628223, 28514442, 33961781]; GOLGA5 (IntAct/BioGRID) [PMID 27173435]; GRIPAP1 (IntAct/BioGRID) [PMID 27173435]; GRK2 (BioGRID/HPRD) [PMID 10896954]; GUSB (IntAct/BioGRID) [PMID 21988832]; HAUS6 (IntAct/BioGRID) [PMID 27173435]; HDAC2 (BioGRID) [PMID 30737378]; HGD (IntAct/BioGRID) [PMID 21988832]; HMG20A (IntAct/BioGRID) [PMID 27173435]; HNRNPUL1 (BioGRID) [PMID 21988832]; ICAM1 (IntAct/BioGRID) [PMID 28514442, 33961781]; IKBKG (IntAct/BioGRID) [PMID 21988832]; KCTD5 (IntAct/BioGRID) [PMID 21988832]; KLHL2 (IntAct/BioGRID) [PMID 28514442, 33961781]; KRT18 (IntAct/BioGRID) [PMID 21988832]; KRT8 (BioGRID) [PMID 34079125]; KXD1 (BioGRID) [PMID 33961781]; LAMTOR5 (IntAct/BioGRID) [PMID 23414517]; LMNB1 (IntAct/BioGRID) [PMID 21988832].
GIT2 interacts with LPXN (IntAct/BioGRID) [PMID 28514442, 33961781]; MAFF (IntAct/BioGRID) [PMID 26186194, 28514442, 33961781]; MAST1 (IntAct/BioGRID) [PMID 32707033]; MAX (IntAct/BioGRID) [PMID 27173435]; MED4 (IntAct/BioGRID) [PMID 25281560]; MOV10 (BioGRID) [PMID 22658674]; MVP (BioGRID) [PMID 21988832]; NCK1 (IntAct/BioGRID) [PMID 31980649, 33961781]; NCK2 (IntAct/BioGRID) [PMID 26186194, 28514442, 33961781]; NCKAP5L (IntAct/BioGRID) [PMID 27173435]; NCKIPSD (IntAct/BioGRID) [PMID 28514442, 33961781]; NFKBIB (IntAct/BioGRID) [PMID 21988832]; NHERF2 (BioGRID) [PMID 33961781]; NME2 (BioGRID) [PMID 21988832]; NUF2 (IntAct/BioGRID) [PMID 27173435]; OIP5 (IntAct/BioGRID) [PMID 27173435]; PAK1 (IntAct/BioGRID/HPRD) [PMID 11157752, 12006652, 16628223, 25852190, 31980649, 35271311]; PAK2 (IntAct/BioGRID) [PMID 17353931, 26496610, 35271311]; PAK3 (HPRD) [PMID 10896954]; PCLO (BioGRID) [PMID 12473661]; PFDN1 (BioGRID) [PMID 33961781]; PFN1 (BioGRID) [PMID 34079125]; PHF21A (IntAct/BioGRID) [PMID 27173435]; PHLDB3 (IntAct/BioGRID) [PMID 27173435]; PKN3 (IntAct/BioGRID) [PMID 27173435].
GIT2 interacts with PLEKHA4 (BioGRID) [PMID 31091453]; POLR1B (IntAct/BioGRID) [PMID 21988832]; PROX1 (IntAct/BioGRID) [PMID 21988832]; PSMD9 (IntAct/BioGRID) [PMID 27173435]; PXN (IntAct/BioGRID/HPRD) [PMID 11251077, 12006652, 16628223, 22728435, 31980649, 34079125]; QPRT (BioGRID) [PMID 21988832]; RABEP1 (IntAct/BioGRID) [PMID 27173435]; RABGAP1L (IntAct/BioGRID) [PMID 27173435]; RABGEF1 (IntAct/BioGRID) [PMID 27173435]; RABGGTB (IntAct/BioGRID) [PMID 26186194, 28514442, 33961781]; RAC1 (BioGRID) [PMID 31871319]; RAC2 (BioGRID) [PMID 31871319]; RAC3 (BioGRID) [PMID 31871319]; RCOR1 (IntAct/BioGRID) [PMID 27173435]; RCVRN (IntAct/BioGRID) [PMID 21988832]; RHOD (BioGRID) [PMID 31871319]; RHOF (BioGRID) [PMID 31871319]; RHOG (BioGRID) [PMID 31871319]; RHOJ (BioGRID) [PMID 31871319]; RHOQ (BioGRID) [PMID 31871319]; RHOU (BioGRID) [PMID 31871319]; RHOV (BioGRID) [PMID 31871319]; RIGI (BioGRID) [PMID 32513696]; RPRD1A (IntAct/BioGRID) [PMID 27173435]; RUFY1 (BioGRID) [PMID 21988832].
GIT2 interacts with RUSC2 (BioGRID) [PMID 21988832]; SAFB2 (BioGRID) [PMID 21988832]; SCRIB (BioGRID) [PMID 33961781]; SH3GLB2 (BioGRID) [PMID 21988832]; SKP1 (BioGRID) [PMID 33961781]; SMAD3 (IntAct/BioGRID) [PMID 21988832]; SNX27 (BioGRID) [PMID 34315543]; SPOP (IntAct/BioGRID) [PMID 21988832]; STAU1 (BioGRID) [PMID 36232890]; SYNC (IntAct/BioGRID) [PMID 28514442, 33961781]; TAX1BP3 (BioGRID) [PMID 33961781]; TFPT (IntAct/BioGRID) [PMID 27173435]; TGFB1I1 (HPRD) [PMID 10330411]; TGFBR1 (BIND) [PMID 15761153]; THAP11 (IntAct/BioGRID) [PMID 27173435]; TMEM154 (BioGRID) [PMID 33961781]; TMOD4 (IntAct/BioGRID) [PMID 28514442, 33961781]; TNFAIP3 (BioGRID) [PMID 21988832]; TNIP1 (IntAct/BioGRID) [PMID 21988832]; TRAF1 (IntAct/BioGRID) [PMID 21988832]; TRIM67 (BioGRID) [PMID 36215168]; TSN (IntAct/BioGRID) [PMID 21988832]; TUFT1 (IntAct/BioGRID) [PMID 27173435]; UBQLN1 (IntAct/BioGRID) [PMID 21988832]; UBXN6 (BioGRID) [PMID 33961781].
GIT2 interacts with USHBP1 (BioGRID) [PMID 21988832]; VPS33A (BioGRID) [PMID 29778605]; VPS50 (IntAct/BioGRID) [PMID 27173435]; VPS51 (IntAct/BioGRID) [PMID 27173435]; VPS53 (IntAct/BioGRID) [PMID 27173435]; YEATS4 (IntAct/BioGRID) [PMID 27173435]; YWHAG (IntAct/BioGRID/HPRD) [PMID 15324660, 28514442, 33961781]; YWHAH (IntAct/BioGRID) [PMID 28514442, 33961781]; ZNHIT1 (BioGRID) [PMID 33961781]; ZRANB1 (BioGRID) [PMID 35944360].
GIT2 is in a complex with ARHGEF7 (CORUM) [PMID 11157752]; PAK1 (CORUM) [PMID 11157752].